# Atf3 (activating transcription factor 3)

Organism: Mus musculus
Source: TransmiR v3, ChIP-seq

Level 1: binding at a predicted promoter (131):
- mmu-mir-3089
- mmu-mir-7077
- mmu-mir-874
- mmu-mir-6367
- mmu-mir-6937
- mmu-mir-6956
- mmu-mir-12201
- mmu-mir-7042
- mmu-mir-5119
- mmu-mir-7011
- mmu-mir-6359
- mmu-mir-7047
- mmu-mir-125b-2
- mmu-mir-3057
- mmu-mir-7028
- mmu-mir-3547
- mmu-mir-12197
- mmu-mir-6914
- mmu-mir-151
- mmu-mir-330
- mmu-mir-132
- mmu-mir-1945
- mmu-mir-6974
- mmu-mir-6951
- mmu-mir-8120
- mmu-mir-7001
- mmu-mir-6995
- mmu-mir-5106
- mmu-mir-8102
- mmu-mir-2861
- mmu-mir-6931
- mmu-mir-129b
- mmu-mir-30e
- mmu-mir-497b
- mmu-mir-34a
- mmu-mir-7009
- mmu-mir-5617
- mmu-mir-8096
- mmu-mir-101c
- mmu-mir-27a
- mmu-mir-6981
- mmu-mir-3473e
- mmu-mir-6361
- mmu-mir-214
- mmu-mir-6399
- mmu-mir-8119
- mmu-mir-7074
- mmu-mir-6994
- mmu-mir-6398
- mmu-mir-342
- mmu-mir-7081
- mmu-mir-34b
- mmu-mir-7023
- mmu-mir-139
- mmu-mir-27b
- mmu-mir-6999
- mmu-mir-3086
- mmu-mir-130c
- mmu-mir-1942
- mmu-mir-199a-2
- mmu-mir-706
- mmu-mir-22
- mmu-mir-24-2
- mmu-mir-7687
- mmu-mir-7212
- mmu-mir-6236
- mmu-mir-6980
- mmu-mir-7119
- mmu-mir-8095
- mmu-mir-9-1
- mmu-mir-7656
- mmu-mir-6397
- mmu-mir-5104
- mmu-mir-5135
- mmu-mir-6927
- mmu-mir-3093
- mmu-mir-24-1
- mmu-mir-7087
- mmu-mir-6376
- mmu-mir-12202
- mmu-mir-6374
- mmu-mir-3960
- mmu-mir-7084
- mmu-mir-6977
- mmu-mir-1948
- mmu-mir-378a
- mmu-mir-6915
- mmu-mir-1934
- mmu-mir-7659
- mmu-mir-12196
- mmu-mir-6957
- mmu-mir-5101
- mmu-mir-5627
- mmu-mir-7078
- mmu-mir-23a
- mmu-mir-5620
- mmu-mir-212
- mmu-mir-7012
- mmu-mir-6953
- mmu-mir-1970c
- mmu-mir-12192
- mmu-mir-466j
- mmu-mir-1231
- mmu-mir-12191
- mmu-mir-34c
- mmu-mir-7059
- mmu-mir-5107
- mmu-mir-1962
- mmu-mir-7666
- mmu-mir-30c-1
- mmu-mir-1970b
- mmu-mir-6983
- mmu-mir-5103
- mmu-mir-142b
- mmu-mir-350
- mmu-mir-1191a
- mmu-mir-23b
- mmu-mir-378c
- mmu-mir-12180
- mmu-mir-135b
- mmu-mir-12188
- mmu-mir-5623
- mmu-mir-5129
- mmu-mir-7671
- mmu-mir-142a
- mmu-mir-3100
- mmu-mir-702
- mmu-mir-698
- mmu-mir-7226
- mmu-mir-6896
- mmu-mir-1894

Level 2: binding at a promoter supported by high-throughput data (69):
- mmu-mir-7058
- mmu-mir-1938
- mmu-mir-7000
- mmu-mir-193a
- mmu-mir-6920
- mmu-mir-664
- mmu-mir-1930
- mmu-mir-3064
- mmu-mir-7064
- mmu-mir-3473d
- mmu-mir-146a
- mmu-mir-33
- mmu-mir-1199
- mmu-mir-3113
- mmu-mir-7115
- mmu-mir-7237
- mmu-mir-6900
- mmu-mir-3061
- mmu-mir-6997
- mmu-mir-6916
- mmu-mir-6990
- mmu-mir-1929
- mmu-mir-6908
- mmu-mir-7082
- mmu-mir-98
- mmu-mir-155
- mmu-mir-6958
- mmu-mir-6371
- mmu-mir-6928
- mmu-mir-16-1
- mmu-mir-761
- mmu-mir-3084-1
- mmu-mir-7050
- mmu-mir-6392
- mmu-mir-6963
- mmu-mir-3109
- mmu-let-7g
- mmu-mir-1956
- mmu-mir-6903
- mmu-mir-29b-1
- mmu-mir-6967-2
- mmu-mir-21a
- mmu-mir-5616
- mmu-mir-1192
- mmu-mir-6967-1
- mmu-mir-5131
- mmu-mir-7683
- mmu-mir-719
- mmu-mir-5124a
- mmu-mir-6978
- mmu-mir-3473f
- mmu-mir-491
- mmu-mir-7219
- mmu-mir-8098
- mmu-mir-15a
- mmu-mir-1249
- mmu-mir-7052
- mmu-mir-219b
- mmu-mir-3077
- mmu-mir-223
- mmu-let-7f-2
- mmu-mir-26b
- mmu-mir-29a
- mmu-mir-28a
- mmu-mir-5125
- mmu-mir-7037
- mmu-mir-6541
- mmu-mir-5130
- mmu-mir-6917
